# anatomical structure morphogenesis

Organism: Aspergillus nidulans FGSC A4
Source: Gene Ontology annotations
Aspect: biological process
Evidence codes: IEA electronic annotation

The process in which anatomical structures are generated and organized. Morphogenesis pertains to the creation of form.

Genes annotated directly (1):
- flbD (protein flbD): involved in, IEA

Further genes annotated to more specific terms (106):
pkaA, dop1, ANIA_01222, flbB, candA-C, rgsA, ivoA, ANIA_00556, rodA, ANIA_01848, medA, cch1, ANIA_01267, flbA, chsB, tcsA, pkcA, flbC, phoB, flbE, ANIA_05660, ANIA_02706, ppoA, ganB, ANIA_08021,
csmB, abaA, ANIA_06731, rasA, MAT1, samB, bud32, wetA, chsD, phiA, stuA, chsC, ANIA_05656, ANIA_03148, ANIA_02707, grrA, ANIA_08751, ANIA_10635, ANIA_04706, lreA, acnA, rsmA, cyaA, vosA, srrA,
tubB, sfaD, cbf5, ace1, esdC, fhpA, ANIA_07902, ANIA_00673, brlA, ANIA_04636, velB, sur2, ANIA_01037, ANIA_08261, laeA, csmA, ANIA_08842, ANIA_04248, glfB, nudF, ANIA_00594, yA, plkA, ANIA_08853, gprD,
candA-N, veA, ANIA_03594, napA, ANIA_07296, ANIA_08129, ANIA_00082, gpgA, ANIA_01359, bud4, ANIA_10456, mpkB, ANIA_05046, fluG, ANIA_05028, ANIA_06037, chsA, ANIA_04997, tmpA, MAT2, ANIA_02059, dewA, ANIA_02224, hymA, sskA,
fadA, sar1, myoA, ANIA_04570, apsA, bimG

Identifier: GO:0009653
Synonyms: anatomical structure organization; morphogenesis
Parent terms: is a developmental process; part of anatomical structure development
Child terms with annotated genes: cell morphogenesis (10); morphogenesis of a branching structure (1); tube morphogenesis (1); anatomical structure formation involved in morphogenesis (103); tissue morphogenesis (1); developmental growth involved in morphogenesis (6)
